# thyroid hormone metabolism I (via deiodination)

Organism: Mus musculus
Source: MouseCyc, ConsensusPathDB

Genes (3):
Dio1, Dio3, Dio2
